Organism: Mus musculus
Source: Gene Ontology annotations
Aspect: biological process
Evidence codes: IMP mutant phenotype

Genes annotated directly (1):
- Kdm5b (lysine demethylase 5B): acts upstream of or within, IMP PMID:24802759

Further genes annotated to more specific terms (3):
- Cyp19a1 (cytochrome P450, family 19, subfamily a, polypeptide 1)
- Mfn2 (mitofusin 2)
- Spp1 (secreted phosphoprotein 1)

GO term: regulation of estradiol secretion
Any process that modulates the frequency, rate or extent of estradiol secretion.
Identifier: GO:2000864
Synonyms: regulation of oestradiol secretion
Parent terms: is a regulation of steroid hormone secretion
Regulates: regulates estradiol secretion
Child terms with annotated genes: positive regulation of estradiol secretion (3)
